BRCA1-B complex
Rattus norvegicus, Gene Ontology annotations

A protein complex that contains the BRCA1-BARD1 heterodimer, BACH1 and TopBP1, and binds to DNA during S phase at DNA damage sites.

Identifier: GO:0070532
Parent terms: is a nuclear protein-containing complex
Aspect: cellular component
Evidence codes: IBA biological aspect of ancestor; IEA electronic annotation; ISO sequence orthology

Genes annotated directly (4):
- Bard1 (BRCA1 associated RING domain 1): part of, IBA; ISO
- Brca1 (BRCA1, DNA repair associated): part of, IBA; ISO
- Brip1 (BRCA1 interacting DNA helicase 1): part of, ISO
- Topbp1 (DNA topoisomerase II binding protein 1): part of, IEA; ISO
